ZNFX1 (Homo sapiens): relations recorded in MSigDB transcription factor motif sets

ZNFX1 has its expression controlled by ELK1; ETS2; FOXO4; JUN; MEF2A; NF1; POU1F1; POU2F1; SPI1; STAT1.